# GO0055117 regulation of cardiac muscle contraction

Organism: Rattus norvegicus
Source: miEAA, miRWalk GO mature

microRNAs (3):
rno-miR-150-5p, rno-miR-290, rno-miR-342-3p
